# glyoxylate reductase (NADPH) activity

Organism: Drosophila melanogaster
Source: Gene Ontology annotations
Aspect: molecular function
Evidence codes: IBA biological aspect of ancestor

Catalysis of the reaction: glycolate + NADP+ = glyoxylate + NADPH + H+.

Genes annotated directly: enables, IBA (4):
- CG1236 (uncharacterized protein)
- CG31673 (uncharacterized protein)
- CG31674 (uncharacterized protein)
- CG9331 (uncharacterized protein)

Identifier: GO:0030267
Parent terms: is a glyoxylate reductase activity
